# Highly expressed in CD4 lymphocyte

Organism: Rattus norvegicus
Source: miEAA, Cellular miRNAome Highly expressed mature

microRNAs (12):
rno-let-7c-5p, rno-let-7f-5p, rno-let-7g-5p, rno-miR-101b-3p, rno-miR-142-5p, rno-miR-146b-5p, rno-miR-150-5p, rno-miR-155-5p, rno-miR-16-5p, rno-miR-181a-5p, rno-miR-21-5p, rno-miR-92a-3p
